Gene set: Notch binding (GO:0005112)
Species: Caenorhabditis elegans
Database: WormEnrichr library GO Molecular Function GeneRIF Predicted zscore
Set type: genes predicted for the term from their co-expression with genes already linked to it

Genes (200):
ekl-5, Y73B6BL.23, daf-18, cyb-2.1, pid-1, edc-3, mre-11, R04D3.3, pup-2, C48B4.9, F26G5.1, bath-41, hil-4, nasp-2, mcm-7, mina-1, deps-1, H04D03.2, prom-1, T22D1.5, usip-1, ergo-1, patr-1, pgap-1, sqv-5,
pph-4.2, pos-1, skr-17, tcab-1, spd-2, C08F8.3, pie-1, K07A1.17, K09E3.7, rcor-1, mel-26, fsn-1, mip-1, C50B6.3, mom-2, ifet-1, W05F2.3, brf-1, mex-6, ent-5, cmt-1, zipt-7.1, mip-2, Y50D4C.6, mex-5,
srdf-3, F48A11.4, pgm-3, C05C10.5, abi-1, F14D7.2, wdr-4, dscc-1, pak-2, hop-1, C16C8.12, fbxa-170, ucp-4, K04F10.3, C49F5.6, cpb-3, F08F3.6, pigc-1, puf-6, pzf-1, srgp-1, ZC308.4, F56C9.3, dvc-1, F46B6.5,
npp-22, gras-1, C50E3.5, zipt-11, C37C3.9, samp-1, rpt-1, F18A1.7, sip-1, Y106G6H.6, hil-5, W06B4.1, inx-22, trcs-2, gon-14, air-1, oma-2, wee-1.3, ztf-8, puf-5, F14H3.5, bath-30, hxk-1, egg-3, F41G3.6,
meg-2, W03C9.2, T09B9.1, plk-1, vps-39, F07H5.10, F31B9.3, ari-1.4, oops-1, R05H10.3, sqv-7, ZK616.5, ima-2, zyg-11, rad-51, H31G24.3, nos-1, C47E12.2, picc-1, rmd-1, F31F6.2, dnj-5, T12G3.6, glp-1, trcs-1,
R05G9.3, hsr-9, B0261.7, fbxa-215, sumv-1, marc-3, neg-1, cpna-3, tbp-1, meg-4, era-1, pdp-1, mbtr-1, ptr-2, wdr-5.3, F30F8.1, lotr-1, cdc-25.1, act-2, usp-46, tbx-36, meg-1, W02D7.5, T13F2.6, rif-1.1,
C04B4.2, gna-2, ZC53.1, dsb-2, szy-4, gpd-1, C01G8.1, chtl-1, mig-5, arle-14, cdk-1, F11A10.5, wago-1, C55B7.11, Y18D10A.11, bath-42, pdtf-1, snpc-1.2, T12C9.7, spn-4, mex-1, meg-3, orc-1, puf-7, dut-1,
F02E8.4, alg-5, sun-1, tsp-12, cyb-2.2, Y43E12A.3, mes-1, xnd-1, nfyc-1, har-2, mrg-1, fem-3, F26A1.1, mei-1, gex-5, lag-1, tdpt-1, F23D12.2, T28D9.4, cutc-1, inx-14, gld-3, F55A11.7, C27C12.3, zif-1
